Conjunctivitis
Homo sapiens, Enrichr library Jensen DISEASES

Set type: genes associated with a disease
Resource: http://diseases.jensenlab.org/

Genes (17):
CD40LG, RNASE3, CCL11, IL4, CD4, NLRP3, PHB2, PLD3, RHNO1, PSEN2, TNFRSF1A, HRH1, CMA1, PLG, IL13, IL5, MS4A2
